# Cpaaap

Organism: Caenorhabditis elegans
Source: WormBase anatomy annotations

embryonic cell

Genes expressed here (5):
- elt-3 (Transcription factor elt-3): WBPaper00003515 | enriched, WBPaper00061340
- hcp-3 (Histone H3-like centromeric protein hcp-3): uncertain, WBPaper00005281
- nhr-2 (Nuclear hormone receptor family member nhr-2): WBPaper00002779
- pal-1 (Homeobox protein pal-1): WBPaper00004499
- tbx-8 (T-box transcription factor tbx-8): WBPaper00040986 | enriched, WBPaper00061340

Genes expressed here: WBPaper00040986 (7):
- cdc-5L (Cell division cycle 5-like protein)
- ceh-21 (Homeobox protein ceh-21)
- lin-39 (Homeobox protein lin-39)
- myrf-2 (Myelin regulatory factor homolog 2, N-terminal)
- R144.3 (C2H2-type domain-containing protein)
- rbm-26 (C3H1-type domain-containing protein;RRM domain-containing protein)
- swsn-7 (ARID domain-containing protein;SWI/SNF chromatin remodeling complex subunit swsn-7)

Genes expressed here: enriched, WBPaper00061340 (298):
aagr-4, aass-1, acbp-3, acn-1, aco-1, acox-1.1, acs-5, acsd-1, ahcy-1, aldo-2, alh-10, alh-9, amdh-1, argn-1, B0205.4, B0365.9, B0393.5, B0410.3, best-3, bus-18, C05C8.7, C06C3.4, C06E7.88, C15A11.7, C17C3.1,
C24B5.4, C26B9.3, C26F1.1, C27D8.2, C27D8.3, C29E4.15, C31C9.7, C31H2.4, C35E7.10, C39D10.8, C44C1.1, C44E12.1, C47E12.13, C48E7.1, C49F5.13, C51E3.6, cal-5, cat-4, cbl-1, ceeh-1, cest-24, chpf-2, cht-1, chw-1, cima-1,
cki-2, clec-1, clec-196, col-121, col-176, col-43, col-76, cpg-20, cpg-24, cpg-8, cpin-1, cutl-2, cyn-6, cyp-13A10, cyp-13B1, cyp-13B2, cyp-29A4, cyp-34A1, cysl-2, D1005.2, D1014.2, D2023.1, dbd-2, dcar-1, dct-6,
ddx-19, dhp-1, dhs-21, dhs-27, dhs-28, dhs-4, dhs-8, dmsr-13, dpy-10, dpy-11, dpy-14, dpy-17, dpy-2, dpy-3, dpy-7, dsl-3, dsl-6, E04F6.6, F11A5.9, F11E6.4, F11E6.9, F15B9.8, F16B4.4, F31C3.6, F32H2.6,
F32H5.3, F37A4.4, F37C4.4, F41C3.2, F41E6.5, F41E7.2, F45D3.3, F45D3.4, F45E1.4, F45E10.2, F46F11.7, F46G11.6, F48F7.3, F53B3.5, F55C9.3, F55C9.5, F57B9.1, F58H10.1, F59C6.16, F59D6.1, fah-1, far-3, far-5, fasn-1, fbn-1,
fbxa-42, fbxa-46, fkb-3, frpr-7, gly-6, gmap-1, gpdh-1, gpdh-2, grsp-3, gst-19, gst-20, gst-42, gtnt-2, gtnt-51, H40L08.2, H41C03.1, haao-1, hch-1, hecw-1, hgo-1, hpd-1, hxk-1, idh-1, ifa-3, igdb-3,
ins-34, K01A2.5, K02E10.4, K09G1.1, K10D3.6, kynu-1, lact-5, lam-3, let-4, let-653, lfe-2, lips-10, lrp-1, mab-21, maoc-1, mca-1, mfsc-1, mlt-11, mlt-2, mlt-3, mlt-8, mtre-1, nab-1, nac-1, nac-2,
nekl-2, nhr-14, nhr-147, nhr-178, nhr-208, nhr-43, nhr-57, nhr-62, nhr-97, nhx-1, nhx-3, nit-1, nlp-29, nlp-31, nlp-33, nnt-1, noah-1, noah-2, nsph-1.2, odc-1, pah-1, pcbd-1, pdi-2, pgph-2, pgph-3,
phdh-1, pmp-2, pmt-1, pmt-2, prx-5, ptr-1, ptr-23, ptr-25, pyk-2, qdpr-1, R01H10.4, R05D3.9, R08E5.1, R11F4.1, R148.5, ras-2, rhr-2, rhy-1, rips-1, rmd-2, rml-3, rml-4, rml-5, sams-1, slc-25A29,
sma-1, spe-27, sqrd-1, sqt-3, srb-19, sre-16, sri-40, srlf-1, srm-1, sru-20, swm-1, sym-1, T01D1.8, T04F3.1, T09A5.4, T14B4.5, T19B10.5, T19C4.1, T22B7.3, T24C12.3, T25B9.1, T27D12.6, T28C6.8, taap-1, tag-10,
tatn-1, tdo-2, ttc-36, ttr-18, ttr-2, ttr-20, ttr-3, txdc-12.1, txdc-12.2, txt-5, ugt-58, ugt-60, ugt-61, upp-1, vab-19, VC5.2, ven-1, W10C8.5, wrt-10, Y102A11A.5, Y105C5B.9, Y110A2AL.4, Y15E3A.4, Y22D7AL.9, Y23H5B.8,
Y37A1A.2, Y37E3.30, Y38H8A.1, Y41D4B.6, Y45F10B.59, Y47G6A.21, Y54E10A.17, Y54E5A.8, Y55B1BL.1, Y57G11C.31, Y58A7A.2, Y62E10A.19, Y71F9B.9, Y77E11A.23, Y9C9A.5, ZC449.2, ZK1307.1, ZK185.3, ZK380.5, ZK402.3, ZK550.6, ZK632.4, ZK669.2

Identifier: WBbt:0006357
Parent terms: is a embryonic cell
